Organism: Candida parapsilosis CDC317
Source: Gene Ontology annotations
Aspect: cellular component
Evidence codes: IEA electronic annotation

Genes annotated directly: located in, IEA (10):
- CPAR2_803900 (uncharacterized protein)
- HDA1 (histone deacetylase)
- MCD1 (kleisin alpha)
- HST3 (NAD-dependent histone deacetylase)
- CPAR2_600670 (uncharacterized protein)
- ESC4 (Esc4p)
- HST2 (histone deacetylase)
- BRN1 (condensin subunit)
- HTA2 (histone H2A)
- PIF1 (DNA helicase)

GO term: rDNA heterochromatin
A region of heterochromatin located at the rDNA repeats in a chromosome.
Identifier: GO:0033553
Synonyms: ribosomal DNA heterochromatin
Parent terms: is a heterochromatin
